# integrin alphaL-beta2 complex

Organism: Rattus norvegicus
Source: Gene Ontology annotations
Aspect: cellular component
Evidence codes: IBA biological aspect of ancestor; IEA electronic annotation; ISO sequence orthology

An integrin complex that comprises one alphaL subunit and one beta2 subunit.

Genes annotated directly (2):
- Itgal (integrin subunit alpha L): part of, IBA; IEA; ISO
- Itgb2 (integrin subunit beta 2): part of, IEA; ISO

Identifier: GO:0034687
Synonyms: alphaL-beta2 integrin complex
Parent terms: is a integrin complex
